Gene list: regulation of hemocyte proliferation (GO:0035206)
Species: Drosophila melanogaster
Database: FlyEnrichr library GO Biological Process GeneRIF Predicted zscore
Set type: genes predicted for the term from their co-expression with genes already linked to it

Genes (48):
loco, l(2)gd1, aop, pnr, ppk28, cpb, SMC1, Cul4, zfh1, dos, drk, Dark, CG3251, Vang, Hem, Pi3K92E, yata, ena, Sec6, kuz, RhoGAP18B, pnt, CycY, mst, Klp61F,
PPO3, Jra, koi, Ge-1, Strica, cpa, ncd, Pngl, Rip11, Pak3, step, egr, scf, kibra, Moe, Arf1, RNaseZ, MAPk-Ak2, Swip-1, scra, Cdc42, spi, AGO2
